Organism: Homo sapiens
Source: Harmonizome dataset GO Biological Process Annotations 2025
Set type: biological process
Association: gene-biological process associations from curated gene annotations
Measurement: association by literature curation

Genes (12):
EP300, NAA15, NAA20, AANAT, NAA50, NAA11, NAA10, CREBBP, NAA16, KAT2B, NAA80, NAA60

Gene set: N-terminal protein amino acid acetylation
The acetylation of the N-terminal amino acid of proteins. (Gene Ontology, GO_0006474)
Link: http://amigo.geneontology.org/amigo/term/GO:0006474
